# Hemoglobin, CTCAE

Organism: Homo sapiens
Source: DisGeNET, all sources
Class: Finding

Score 0.1 to 0.3 (7):
- HFE (homeostatic iron regulator)
- HK1 (hexokinase 1)
- MPST (mercaptopyruvate sulfurtransferase)
- PRKCE (protein kinase C epsilon)
- H2AC6 (H2A clustered histone 6)
- PRKAG2 (protein kinase AMP-activated non-catalytic subunit gamma 2)
- TMPRSS6 (transmembrane serine protease 6)

UMLS: C2239101
